Phenotype: abnormal a-wave shape
Species: Mus musculus
Database: Mouse Genome Informatics, Mammalian Phenotype annotations of single-gene genotypes
Description: any anomaly in the graphical representation of the a-wave in the electroretinogram; the a-wave represents the general physiological health of the photoreceptors in the outer retina
Identifier: MP:0012034
Parent terms: is a abnormal electroretinogram waveform feature
Child terms with annotated genes: abnormal a-wave amplitude (69)

Genes whose perturbation gives this phenotype (3):
- Cacna1f (calcium channel, voltage-dependent, alpha 1F subunit): Cacna1f<tm1.1Sdie>/Y PMID:24466230; Cacna1f<tm1.1Sdie>/Cacna1f<tm1.1Sdie> PMID:24466230
- Cct2 (chaperonin containing TCP1 subunit 2): Cct2<em2Tiwata>/Cct2<em2Tiwata> PMID:38830954
- Slc24a1 (solute carrier family 24 (sodium/potassium/calcium exchanger), member 1): Slc24a1<tm1Xen>/Slc24a1<tm1Xen> PMID:26246500

Further genes annotated to more specific terms (68):
- Adam9 (ADAM metallopeptidase domain 9)
- Adrb2 (adrenergic receptor, beta 2)
- Agpat3 (1-acylglycerol-3-phosphate O-acyltransferase 3)
- Arl2bp (ADP-ribosylation factor-like 2 binding protein)
- Asrgl1 (asparaginase like 1)
- C3ar1 (complement component 3a receptor 1)
- Cep250 (centrosomal protein 250)
- Cep78 (centrosomal protein 78)
- Cfap418 (cilia and flagella associated protein 418)
- Cfh (complement component factor h)
- Clcc1 (chloride channel CLIC-like 1)
- Cnga3 (cyclic nucleotide gated channel alpha 3)
- Crx (cone-rod homeobox)
- Ctnna1 (catenin alpha 1)
- Cwc27 (CWC27 spliceosome-associated protein)
- Cx3cr1 (C-X3-C motif chemokine receptor 1)
- Cyp4v3 (cytochrome P450, family 4, subfamily v, polypeptide 3)
- Eml1 (echinoderm microtubule associated protein like 1)
- Enkd1 (enkurin domain containing 1)
- Epor (erythropoietin receptor)
- Fam151b (family with sequence similarity 151, member B)
- Fam161a (family with sequence similarity 161, member A)
- Fkrp (fukutin related protein)
- Fmr1 (fragile X messenger ribonucleoprotein 1)
- Fscn2 (fascin actin-bundling protein 2)
- Gnat2 (G protein subunit alpha transducin 2)
- Grn (granulin)
- Gt(ROSA)26Sor (gene trap ROSA 26, Philippe Soriano)
- Hkdc1 (hexokinase domain containing 1)
- Hsp90aa1 (heat shock protein 90, alpha (cytosolic), class A member 1)
- Impg2 (interphotoreceptor matrix proteoglycan 2)
- Irf3 (interferon regulatory factor 3)
- Kl (klotho)
- Lrit3 (leucine-rich repeat, immunoglobulin-like and transmembrane domains 3)
- Lrp5 (low density lipoprotein receptor-related protein 5)
- Lztfl1 (leucine zipper transcription factor-like 1)
- Mef2d (myocyte enhancer factor 2D)
- Mfrp (membrane frizzled-related protein)
- Mir183 (microRNA 183)
- mt-Nd6 (NADH dehydrogenase 6, mitochondrial)
- Mtnr1a (melatonin receptor 1A)
- Myo7a (myosin VIIA)
- Nmnat1 (nicotinamide nucleotide adenylyltransferase 1)
- Pcare (photoreceptor cilium actin regulator)
- Pcdh15 (protocadherin 15)
- Prom1 (prominin 1)
- Prph2 (peripherin 2)
- Ptpn6 (protein tyrosine phosphatase, non-receptor type 6)
- Rab28 (RAB28, member RAS oncogene family)
- Rbp4 (retinol binding protein 4, plasma)
- Reep6 (receptor accessory protein 6)
- Rho (rhodopsin)
- Rp1 (retinitis pigmentosa 1 (human))
- Rp2 (retinitis pigmentosa 2 homolog)
- Rpe65 (retinal pigment epithelium 65)
- Rpgr (retinitis pigmentosa GTPase regulator)
- Rpgrip1 (retinitis pigmentosa GTPase regulator interacting protein 1)
- Rs1 (retinoschisis (X-linked, juvenile) 1 (human))
- Rtbdn (retbindin)
- Samd7 (sterile alpha motif domain containing 7)
- Sdccag8 (serologically defined colon cancer antigen 8)
- Sirt6 (sirtuin 6)
- Slc38a8 (solute carrier family 38, member 8)
- Slc4a5 (solute carrier family 4, sodium bicarbonate cotransporter, member 5)
- Sod1 (superoxide dismutase 1, soluble)
- Ttll5 (tubulin tyrosine ligase-like family, member 5)
- Tubgcp4 (tubulin, gamma complex component 4)
- Tyr (tyrosinase)
